# CASC2

Organism: Homo sapiens
Source: miEAA, NPInter precursor

microRNAs (4):
hsa-mir-107, hsa-mir-6838, hsa-mir-181d, hsa-mir-181c
